Set: respiratory burst after phagocytosis
Species: Homo sapiens
Database: Harmonizome dataset GO Biological Process Annotations 2025
Description: A phase of elevated metabolic activity, during which oxygen consumption increases, that occurs in neutrophils, monocytes, and macrophages shortly after phagocytosing material. An enhanced uptake of oxygen leads to the production, by an NADH dependent system, of hydrogen peroxide (H2O2), superoxide anions and hydroxyl radicals, which play a part in microbiocidal activity. (Gene Ontology, GO_0045728)
Link: http://amigo.geneontology.org/amigo/term/GO:0045728
Set type: biological process
Association: gene-biological process associations from curated gene annotations
Measurement: association by literature curation

Genes (3):
HCK CYBC1 TREM2
